Theca cell, Ovary
Homo sapiens, CellMarker 2.0

Cell Ontology: CL:0000503
Papers: Single-cell reconstruction of follicular remodeling in the human adult ovary. Nature communications 2019 (PMID 31320652)
Tissue: Ovary
Condition: normal

Marker genes (2):
- LUM (lumican): experiment (PMID 31320652)
- DCN (decorin): experiment (PMID 31320652)
